microRNA set: Ywhae
Species: Mus musculus
Database: miEAA, NPInter mature

microRNAs (27):
mmu-miR-145a-3p, mmu-miR-16-1-3p, mmu-miR-1906, mmu-miR-191-3p, mmu-miR-194-5p, mmu-miR-199a-3p, mmu-miR-199b-3p, mmu-miR-22-3p, mmu-miR-291a-3p, mmu-miR-29a-3p, mmu-miR-29b-3p, mmu-miR-29c-3p, mmu-miR-300-3p, mmu-miR-31-3p, mmu-miR-320-3p, mmu-miR-337-3p, mmu-miR-421-3p, mmu-miR-455-3p, mmu-miR-509-3p, mmu-miR-544-3p, mmu-miR-6240, mmu-miR-653-5p, mmu-miR-664-3p, mmu-miR-675-3p, mmu-miR-767,
mmu-miR-880-3p, mmu-miR-93-3p
